L-glutamine secretion
Homo sapiens, Gene Ontology annotations

The controlled release of glutamine by a cell.

Identifier: GO:0010585
Synonyms: glutamine secretion
Parent terms: is a L-glutamine transport; is a secretion by cell
Aspect: biological process
Evidence codes: IEA electronic annotation; ISS sequence or structural similarity

Genes annotated directly (2):
- SLC1A5 (solute carrier family 1 member 5): involved in, IEA
- SLC38A3 (solute carrier family 38 member 3): involved in, ISS; IEA
